Term: brain disease
Species: Homo sapiens
Database: DISEASES (Jensen lab), experiments channel; confidence from 1 to 5
Description: A central nervous system disease that is located in the brain.
Identifier: DOID:936
Synonyms: brain diseases; brain disorder; brain disorders; central nervous system intracranial disorders; encephalon disease; encephalon diseases
Parent terms: is a central nervous system disease
Child terms with annotated genes: disease of mental health (3732); epilepsy (74); hypothalamic disease (4); movement disease (121); prion disease (19); cerebrovascular disease (496); basal ganglia disease (112); Leukoencephalopathies (15); Brain Neoplasms (144)
Further genes annotated only to more specific terms: 4204

Genes annotated directly (3):
- KCNJ8 (potassium inwardly rectifying channel subfamily J member 8): confidence 1, TIGA
- CMAS (cytidine monophosphate N-acetylneuraminic acid synthetase): confidence 1, TIGA
- ABCC9 (ATP binding cassette subfamily C member 9): confidence 1, TIGA
